GO term: somite rostral/caudal axis specification
Species: Sus scrofa
Database: Gene Ontology annotations
Description: The establishment, maintenance and elaboration of the rostro-caudal axis of a somite, prior to the morphological formation of a somite boundary.
Identifier: GO:0032525
Synonyms: somite rostrocaudal axis specification
Parent terms: is a embryonic axis specification; is a anterior/posterior axis specification; part of somitogenesis
Aspect: biological process
Evidence codes: IBA biological aspect of ancestor

Genes annotated directly (2):
- MESP1 (mesoderm posterior bHLH transcription factor 1): involved in, IBA
- MESP2 (mesoderm posterior bHLH transcription factor 2): involved in, IBA
